positive regulation of inositol 1,4,5-trisphosphate-sensitive calcium-release channel activity (GO:0031587)
Mus musculus, miEAA, GO Annotations indirect mature

microRNAs (41):
- mmu-miR-466k
- mmu-miR-3473b
- mmu-miR-297b-3p
- mmu-miR-511-3p
- mmu-miR-466a-5p
- mmu-miR-1981-5p
- mmu-miR-466c-3p
- mmu-miR-466e-5p
- mmu-miR-467g
- mmu-miR-3110-5p
- mmu-miR-1943-5p
- mmu-miR-466p-3p
- mmu-miR-466p-5p
- mmu-miR-5127
- mmu-miR-883a-5p
- mmu-miR-15a-5p
- mmu-miR-340-5p
- mmu-miR-3094-5p
- mmu-miR-129-2-3p
- mmu-miR-466n-5p
- mmu-miR-3083-5p
- mmu-miR-466b-3p
- mmu-miR-1198-5p
- mmu-miR-466d-5p
- mmu-miR-466e-3p
- mmu-miR-1896
- mmu-miR-466d-3p
- mmu-miR-1187
- mmu-miR-3064-5p
- mmu-miR-466m-3p
- mmu-miR-466o-3p
- mmu-miR-150-5p
- mmu-miR-3085-3p
- mmu-miR-466a-3p
- mmu-miR-184-3p
- mmu-miR-129-1-3p
- mmu-miR-466l-5p
- mmu-miR-466i-5p
- mmu-miR-1b-5p
- mmu-miR-1971
- mmu-miR-5125
